mir487b
Homo sapiens, Harmonizome dataset GeneRIF Biological Term Annotations

Set type: biological term
Association: gene-biological term associations from literature-supported statements describing functions of genes
Measurement: association by literature curation

Genes (7):
- MIR329-1 (microRNA 329-1)
- MIR410 (microRNA 410)
- MIR487B (microRNA 487b)
- MIR494 (microRNA 494)
- MIR495 (microRNA 495)
- MIR516A1 (microRNA 516a-1)
- MIR516A2 (microRNA 516a-2)
